# Human rhinovirus A36 1D (VP1)

Organism: Homo sapiens
Source: Enrichr library Virus-Host PPI P-HIPSTer 2020
Set type: human proteins that interact, or are predicted to interact, with a virus or viral protein
Resource: http://phipster.org/

Genes (27):
- EZR (ezrin)
- LILRB1 (leukocyte immunoglobulin like receptor B1)
- GRB2 (growth factor receptor bound protein 2)
- BAG3 (BAG cochaperone 3)
- STAT1 (signal transducer and activator of transcription 1)
- VCAM1 (vascular cell adhesion molecule 1)
- EP300 (EP300 lysine acetyltransferase)
- ATM (ATM serine/threonine kinase)
- PFAS (phosphoribosylformylglycinamidine synthase)
- SRPK2 (SRSF protein kinase 2)
- STAT3 (signal transducer and activator of transcription 3)
- CSNK2A1 (casein kinase 2 alpha 1)
- YWHAE (tyrosine 3-monooxygenase/tryptophan 5-monooxygenase activation protein epsilon)
- VARS1 (valyl-tRNA synthetase 1)
- FN1 (fibronectin 1)
- APP (amyloid beta precursor protein)
- CD8A (CD8 subunit alpha)
- SFN (stratifin)
- ICAM1 (intercellular adhesion molecule 1)
- YWHAZ (tyrosine 3-monooxygenase/tryptophan 5-monooxygenase activation protein zeta)
- YWHAG (tyrosine 3-monooxygenase/tryptophan 5-monooxygenase activation protein gamma)
- YWHAH (tyrosine 3-monooxygenase/tryptophan 5-monooxygenase activation protein eta)
- YWHAB (tyrosine 3-monooxygenase/tryptophan 5-monooxygenase activation protein beta)
- NPM1 (nucleophosmin 1)
- SUMO2 (small ubiquitin like modifier 2)
- SRC (SRC proto-oncogene, non-receptor tyrosine kinase)
- YWHAQ (tyrosine 3-monooxygenase/tryptophan 5-monooxygenase activation protein theta)
